cardiovascular system (part 2 of 2)
Mus musculus, Alliance of Genome Resources curated wild-type expression

Identifier: EMAPA:16104
Parent terms: is a organ system
Child terms with annotated genes: heart (6149); lymphatic system (322); cardiovascular system endothelium (188); vascular system (2424); cardiovascular system mesenchyme (48); heart and pericardium (6174)
Aspect: anatomical structure
Further genes annotated only to more specific terms: 5483

Genes expressed here, continued:
- Kitl (kit ligand): (TS22, RNA in situ) PMID:14681479
- Klf13: (TS22, RNA in situ) PMID:14681479
- Klf2: (TS22, RNA in situ) PMID:14681479
- Kmt2e (lysine (K)-specific methyltransferase 2E): (TS22, RNA in situ) PMID:14681479
- Kpna2: (TS22, RNA in situ) PMID:14681479
- Kpna4: (TS22, RNA in situ) PMID:14681479
- Kremen1: (TS22, RNA in situ) PMID:14681479
- L1cam: (TS22, RNA in situ) PMID:14681479
- L2hgdh: (TS22, RNA in situ) PMID:14681479
- Lalba: (TS22, RNA in situ) PMID:14681479
- Lamc1: (TS22, RNA in situ) PMID:14681479
- Lancl1: (TS22, RNA in situ) PMID:14681479
- Lap3: (TS22, RNA in situ) PMID:14681479
- Lars1: (TS22, RNA in situ) PMID:14681479
- Lcat: (TS22, RNA in situ) PMID:14681479
- Ldb3: (TS22, RNA in situ) PMID:14681479
- Ldha: (TS22, RNA in situ) PMID:14681479
- Ldhb: (TS22, RNA in situ) PMID:14681479
- Ldhc: (TS22, RNA in situ) PMID:14681479
- Lef1: (TS22, RNA in situ) PMID:14681479
- Lgals1: (TS23, RNA in situ) PMID:21267068
- Lhx3: (TS22, RNA in situ) PMID:14681479
- Lhx4: (TS22, RNA in situ) PMID:14681479
- Lhx6: (TS22, RNA in situ) PMID:14681479
- Lhx8 (LIM homeobox protein 8): (TS17, RT-PCR) PMID:14614146
- Lhx9: (TS22, RNA in situ) PMID:14681479
- Lig1: (TS22, RNA in situ) PMID:14681479
- Lix1: (TS22, RNA in situ) PMID:14681479
- Llgl1: (TS22, RNA in situ) PMID:14681479
- Lmo1 (LIM domain only 1): (TS22, RNA in situ) PMID:14681479
- Lmo2: (TS12, RNA in situ) PMID:10631184; (TS22, RNA in situ) PMID:14681479; 1 more
- Lox (lysyl oxidase): (TS22, RNA in situ) PMID:14681479
- Lpl: (TS22, RNA in situ) PMID:14681479
- Lrig1 (leucine-rich repeats and immunoglobulin-like domains 1): (TS22, RNA in situ) PMID:14681479
- Lrp5: (TS22, RNA in situ) PMID:14681479
- Lrrc3: (TS22, RNA in situ) PMID:14681479
- Lsamp (limbic system-associated membrane protein): (TS22, RNA in situ) PMID:14681479
- Lss: (TS22, RNA in situ) PMID:14681479
- Lta4h: (TS22, RNA in situ) PMID:14681479
- Lyve1: (TS21, immunohistochemistry) PMID:15162517
- Macroh2a1 (macroH2A.1 histone): (TS22, RNA in situ) PMID:14681479
- Maged1: (TS23, RNA in situ) PMID:21267068
- Mageh1: (TS22, RNA in situ) PMID:14681479
- Man1a2: (TS22, RNA in situ) PMID:14681479
- Man2b1: (TS22, RNA in situ) PMID:14681479
- Manba: (TS22, RNA in situ) PMID:14681479
- Map2k2: (TS22, RNA in situ) PMID:14681479
- Map2k3 (mitogen-activated protein kinase kinase 3): (TS22, RNA in situ) PMID:14681479
- Map3k12: (TS22, RNA in situ) PMID:14681479
- Map3k14: (TS22, RNA in situ) PMID:14681479
- Map3k2 (mitogen-activated protein kinase kinase kinase 2): (TS22, RNA in situ) PMID:14681479
- Map3k5: (TS22, RNA in situ) PMID:14681479
- Map3k7cl: (TS22, RNA in situ) PMID:14681479
- Map4k3 (mitogen-activated protein kinase kinase kinase kinase 3): (TS22, RNA in situ) PMID:14681479
- Mapk1: (TS22, RNA in situ) PMID:14681479
- Mapk3: (TS22, RNA in situ) PMID:14681479
- Mapk6: (TS22, RNA in situ) PMID:14681479
- Marcksl1 (MARCKS-like 1): (TS22, RNA in situ) PMID:14681479
- Mars1: (TS22, RNA in situ) PMID:14681479
- Maz: (TS22, RNA in situ) PMID:14681479
- Mccc1: (TS22, RNA in situ) PMID:14681479
- Mcm2: (TS23, RNA in situ) PMID:21267068
- Mcm5: (TS23, RNA in situ) PMID:21267068; (TS22, RNA in situ) PMID:14681479
- Mcm7: (TS22, RNA in situ) PMID:14681479
- Mdh1: (TS22, RNA in situ) PMID:14681479
- Mdh2: (TS22, RNA in situ) PMID:14681479
- Mdk: (TS22, RNA in situ) PMID:14681479
- Me1: (TS22, RNA in situ) PMID:14681479
- Me3: (TS22, RNA in situ) PMID:14681479
- Mecom: (TS22, RNA in situ) PMID:14681479
- Med14: (TS22, RNA in situ) PMID:14681479
- Med15: (TS17, RT-PCR) PMID:14614146
- Mef2c: (TS22, RNA in situ) PMID:14681479; (TS14, RNA in situ) PMID:9778514
- Meis2: (TS22, RNA in situ) PMID:14681479
- Melk: (TS22, RNA in situ) PMID:14681479
- Memo1: (TS22, RNA in situ) PMID:14681479
- Mettl2: (TS22, RNA in situ) PMID:14681479
- Mettl8: (TS23, RNA in situ) PMID:21267068
- Mgat2: (TS22, RNA in situ) PMID:14681479
- Mgp: (TS22, RNA in situ) PMID:14681479
- Mgst1: (TS22, RNA in situ) PMID:14681479
- Mgst3: (TS22, RNA in situ) PMID:14681479
- Mid2: (TS22, RNA in situ) PMID:14681479
- Mif (macrophage migration inhibitory factor (glycosylation-inhibiting factor)): (TS22, RNA in situ) PMID:14681479
- Mki67: (TS22, RNA in situ) PMID:14681479
- Mmp15: (TS22, RNA in situ) PMID:14681479
- Mrpl40: (TS17, RT-PCR) PMID:14614146
- Msn: (TS23, RNA in situ) PMID:21267068
- mt-Atp6: (TS22, RNA in situ) PMID:14681479
- mt-Co3: (TS22, RNA in situ) PMID:14681479
- Mtap: (TS22, RNA in situ) PMID:14681479
- Mtcl3: (TS22, RNA in situ) PMID:14681479
- Mthfd1l: (TS22, RNA in situ) PMID:14681479
- Mthfd2: (TS22, RNA in situ) PMID:14681479
- Mthfr: (TS22, RNA in situ) PMID:14681479
- Mtmr1: (TS22, RNA in situ) PMID:14681479
- Mtmr6: (TS22, RNA in situ) PMID:14681479
- Mtpn: (TS22, RNA in situ) PMID:14681479
- Mupc: (TS22, RNA in situ) PMID:14681479
- Mybpc3 (myosin binding protein C, cardiac): (TS22, RNA in situ) PMID:14681479
- Myh10: (TS23, RNA in situ) PMID:21267068
- Myl9: (TS23, RNA in situ) PMID:21267068
- Mylip: (TS22, RNA in situ) PMID:14681479
- Myom1: (TS22, RNA in situ) PMID:14681479
- Nars1: (TS22, RNA in situ) PMID:14681479
- Ncam2: (TS22, RNA in situ) PMID:14681479
- Nde1: (TS23, RNA in situ) PMID:21267068
- Ndel1: (TS22, RNA in situ) PMID:14681479
- Ndn: (TS22, RNA in situ) PMID:14681479
- Ndrg2: (TS22, RNA in situ) PMID:14681479
- Ndufa10: (TS22, RNA in situ) PMID:14681479
- Ndufa13: (TS22, RNA in situ) PMID:14681479
- Ndufa2: (TS22, RNA in situ) PMID:14681479
- Ndufab1: (TS22, RNA in situ) PMID:14681479
- Ndufb3: (TS22, RNA in situ) PMID:14681479
- Ndufb7: (TS22, RNA in situ) PMID:14681479
- Ndufb9: (TS22, RNA in situ) PMID:14681479
- Ndufs1: (TS22, RNA in situ) PMID:14681479
- Ndufs2: (TS22, RNA in situ) PMID:14681479
- Ndufs3: (TS22, RNA in situ) PMID:14681479
- Ndufs4: (TS22, RNA in situ) PMID:14681479
- Ndufv3: (TS22, RNA in situ) PMID:14681479
- Nedd4: (TS23, RNA in situ) PMID:21267068
- Negr1: (TS22, RNA in situ) PMID:14681479
- Nek6: (TS22, RNA in situ) PMID:14681479
- Nek7: (TS22, RNA in situ) PMID:14681479
- Neo1: (TS22, RNA in situ) PMID:14681479
- Nes: (TS17, immunohistochemistry) PMID:9917366
- Nf2: (TS22, RNA in situ) PMID:14681479
- Nfe2l2: (TS22, RNA in situ) PMID:14681479
- Nfia: (TS22, RNA in situ) PMID:14681479
- Nfix: (TS22, RNA in situ) PMID:14681479
- Ngfr: (TS22, RNA in situ) PMID:14681479
- Ninj1: (TS23, RNA in situ) PMID:21267068
- Nkain4: (TS22, RNA in situ) PMID:14681479
- Nkx2-1 (NK2 homeobox 1): (TS22, RNA in situ) PMID:14681479
- Nkx2-4: (TS22, RNA in situ) PMID:14681479
- Nkx3-2: (TS22, RNA in situ) PMID:14681479
- Nme1 (NME/NM23 nucleoside diphosphate kinase 1): (TS22, RNA in situ) PMID:14681479
- Nme2 (NME/NM23 nucleoside diphosphate kinase 2): (TS22, RNA in situ) PMID:14681479
- Nme7: (TS22, RNA in situ) PMID:14681479
- Nnt: (TS22, RNA in situ) PMID:14681479
- Nos3: (TS22, RNA in situ) PMID:14681479
- Notch1: (TS17, RNA in situ) PMID:1425352
- Notch2: (TS23, RNA in situ) PMID:21267068
- Notch3 (notch 3): (TS22, RNA in situ) PMID:14681479
- Npepps: (TS22, RNA in situ) PMID:14681479
- Npr2: (TS22, RNA in situ) PMID:14681479
- Nr0b1: (TS22, RNA in situ) PMID:14681479
- Nr1d2: (TS22, RNA in situ) PMID:14681479
- Nr2f2: (TS22, RNA in situ) PMID:14681479
- Nr2f6: (TS22, RNA in situ) PMID:14681479
- Nr4a2 (nuclear receptor subfamily 4, group A, member 2): (TS22, RNA in situ) PMID:14681479
- Nrip1: (TS22, RNA in situ) PMID:14681479
- Nrk: (TS22, RNA in situ) PMID:14681479
- Nrp1: (TS20, RNA in situ) PMID:8575331; (TS20, immunohistochemistry) PMID:8575331
- Ntan1: (TS22, RNA in situ) PMID:14681479
- Ntf3: (TS22, RNA in situ) PMID:14681479
- Ntm: (TS22, RNA in situ) PMID:14681479
- Ntrk3: (TS22, RNA in situ) PMID:14681479
- Nudc: (TS22, RNA in situ) PMID:14681479
- Nudt2: (TS22, RNA in situ) PMID:14681479
- Nudt21: (TS22, RNA in situ) PMID:14681479
- Nudt5: (TS22, RNA in situ) PMID:14681479
- Nuf2: (TS22, RNA in situ) PMID:14681479
- Nxn: (TS23, RNA in situ) PMID:21267068
- Oat (ornithine aminotransferase): (TS22, RNA in situ) PMID:14681479
- Odc1: (TS22, RNA in situ) PMID:14681479
- Ogdh: (TS22, RNA in situ) PMID:14681479
- Ogt: (TS22, RNA in situ) PMID:14681479
- Optn: (TS22, RNA in situ) PMID:14681479
- Os9: (TS22, RNA in situ) PMID:14681479
- Otp: (TS22, RNA in situ) PMID:14681479
- Otx2: (TS22, RNA in situ) PMID:14681479
- P3h4 (prolyl 3-hydroxylase family member 4 (non-enzymatic)): (TS22, RNA in situ) PMID:14681479
- P4ha3: (TS22, RNA in situ) PMID:14681479
- P4hb: (TS22, RNA in situ) PMID:14681479
- Pafah1b1: (TS22, RNA in situ) PMID:14681479
- Pank1: (TS22, RNA in situ) PMID:14681479
- Papola: (TS22, RNA in situ) PMID:14681479
- Papss1: (TS22, RNA in situ) PMID:14681479
- Papss2: (TS22, RNA in situ) PMID:14681479
- Parva: (TS22, RNA in situ) PMID:14681479
- Parvb (parvin, beta): (TS22, RNA in situ) PMID:14681479
- Pax7 (paired box 7): (TS17, RT-PCR) PMID:14614146
- Paxbp1 (PAX3 and PAX7 binding protein 1): (TS22, RNA in situ) PMID:14681479
- Pbk: (TS22, RNA in situ) PMID:14681479
- Pcbp3: (TS22, RNA in situ) PMID:14681479
- Pcdh17: (TS22, RNA in situ) PMID:14681479
- Pcdha: (TS22, RNA in situ) PMID:14681479
- Pcdhg: (TS22, RNA in situ) PMID:14681479
- Pcdhga9 (protocadherin gamma subfamily A, 9): (TS23, RNA in situ) PMID:21267068
- Pck2: (TS22, RNA in situ) PMID:14681479
- Pcsk1: (TS22, RNA in situ) PMID:14681479
- Pcsk5: (TS19, RNA in situ) PMID:16354705; (TS17, RNA in situ) PMID:16354705; 1 more
- Pcx: (TS22, RNA in situ) PMID:14681479
- Pcyt1b: (TS22, RNA in situ) PMID:14681479
- Pcyt2: (TS22, RNA in situ) PMID:14681479
- Pde10a: (TS22, RNA in situ) PMID:14681479
- Pde1a (phosphodiesterase 1A, calmodulin-dependent): (TS22, RNA in situ) PMID:14681479
- Pde2a: (TS22, RNA in situ) PMID:14681479
- Pde3a: (TS22, RNA in situ) PMID:14681479
- Pde4a: (TS22, RNA in situ) PMID:14681479
- Pde4b: (TS22, RNA in situ) PMID:14681479
- Pde4d: (TS22, RNA in situ) PMID:14681479
- Pde4dip: (TS22, RNA in situ) PMID:14681479
- Pde5a: (TS22, RNA in situ) PMID:14681479
- Pde6d (phosphodiesterase 6D, cGMP-specific, rod, delta): (TS22, RNA in situ) PMID:14681479
- Pde7a: (TS22, RNA in situ) PMID:14681479
- Pde7b: (TS22, RNA in situ) PMID:14681479
- Pde9a: (TS22, RNA in situ) PMID:14681479
- Pdgfb: (TS23, RNA in situ) PMID:21267068
- Pdgfra (platelet derived growth factor receptor, alpha polypeptide): (TS22, RNA in situ) PMID:14681479
- Pdha1: (TS22, RNA in situ) PMID:14681479
- Pdhb: (TS22, RNA in situ) PMID:14681479
- Pdk1: (TS22, RNA in situ) PMID:14681479
- Pdk3: (TS22, RNA in situ) PMID:14681479
- Pecam1: (TS13, immunohistochemistry) PMID:10572089; (TS13, immunohistochemistry) PMID:15162510; 20 more
- Penk: (TS22, RNA in situ) PMID:14681479
- Per2: (TS22, RNA in situ) PMID:14681479
- Pex14: (TS22, RNA in situ) PMID:14681479
- Pfkfb2: (TS22, RNA in situ) PMID:14681479
- Pfkfb3: (TS22, RNA in situ) PMID:14681479
- Pfkl: (TS22, RNA in situ) PMID:14681479
- Pfkm: (TS22, RNA in situ) PMID:14681479
- Pfkp: (TS22, RNA in situ) PMID:14681479
- Pgam1: (TS22, RNA in situ) PMID:14681479
- Pgam2: (TS22, RNA in situ) PMID:14681479
- Pgk1: (TS22, RNA in situ) PMID:14681479
- Pgrmc1: (TS22, RNA in situ) PMID:14681479
- Phactr2: (TS23, RNA in situ) PMID:21267068
- Phf2: (TS22, RNA in situ) PMID:14681479
- Phyh: (TS22, RNA in situ) PMID:14681479
- Piezo1: (TS15, knock-in reporter) PMID:24958852; (TS17, knock-in reporter) PMID:24958852
- Pif1: (TS23, RNA in situ) PMID:21267068
- Pigk: (TS22, RNA in situ) PMID:14681479
- Pik3c3 (phosphatidylinositol 3-kinase catalytic subunit type 3): (TS22, RNA in situ) PMID:14681479
- Pimreg: (TS23, RNA in situ) PMID:21267068
- Pink1: (TS22, RNA in situ) PMID:14681479
- Pip5k1a: (TS22, RNA in situ) PMID:14681479
- Pisd: (TS22, RNA in situ) PMID:14681479
- Pitx1: (TS22, RNA in situ) PMID:14681479
- Pitx2: (TS22, RNA in situ) PMID:14681479
- Pkd1: (TS26, knock-in reporter) PMID:11593033
- Pkia: (TS22, RNA in situ) PMID:14681479
- Pklr: (TS22, RNA in situ) PMID:14681479
- Pkm: (TS22, RNA in situ) PMID:14681479
- Pla2g12a: (TS22, RNA in situ) PMID:14681479
- Pla2g2f: (TS22, RNA in situ) PMID:14681479
- Pla2g4a: (TS22, RNA in situ) PMID:14681479
- Pla2g4e: (TS22, RNA in situ) PMID:14681479
- Pla2g7: (TS22, RNA in situ) PMID:14681479
- Plau: (TS22, RNA in situ) PMID:14681479
- Plcb1: (TS22, RNA in situ) PMID:14681479
- Plcb3: (TS22, RNA in situ) PMID:14681479
- Plcb4: (TS22, RNA in situ) PMID:14681479
- Plcd1: (TS22, RNA in situ) PMID:14681479
- Plcd3: (TS22, RNA in situ) PMID:14681479
- Plcg2: (TS22, RNA in situ) PMID:14681479
- Plcl2: (TS22, RNA in situ) PMID:14681479
- Plcz1: (TS22, RNA in situ) PMID:14681479
- Pld3: (TS22, RNA in situ) PMID:14681479
- Plk2: (TS22, RNA in situ) PMID:14681479
- Pln: (TS22, RNA in situ) PMID:14681479
- Plod1: (TS22, RNA in situ) PMID:14681479
- Plod2: (TS22, RNA in situ) PMID:14681479
- Plp1: (TS22, RNA in situ) PMID:14681479
- Plpp1: (TS22, RNA in situ) PMID:14681479
- Plpp3: (TS22, RNA in situ) PMID:14681479
- Plxna3: (TS22, RNA in situ) PMID:14681479
- Plxnb1: (TS22, RNA in situ) PMID:14681479
- Plxnb2 (plexin B2): (TS22, RNA in situ) PMID:14681479
- Plxnc1: (TS22, RNA in situ) PMID:15661641; (TS22, RNA in situ) PMID:14681479
- Plxnd1 (plexin D1): (TS24, RNA in situ) PMID:12412018; (TS26, RNA in situ) PMID:12412018; 2 more
- Pmch: (TS22, RNA in situ) PMID:14681479
- Pmel: (TS22, RNA in situ) PMID:14681479
- Pnliprp1: (TS22, RNA in situ) PMID:14681479
- Pnp: (TS22, RNA in situ) PMID:14681479
- Pnpo: (TS22, RNA in situ) PMID:14681479
- Pnrc1: (TS22, RNA in situ) PMID:14681479
- Pofut2: (TS22, RNA in situ) PMID:14681479
- Pola2: (TS22, RNA in situ) PMID:14681479
- Pold1: (TS22, RNA in situ) PMID:14681479
- Pole4: (TS22, RNA in situ) PMID:14681479
- Polr1b: (TS22, RNA in situ) PMID:14681479
- Polr1e: (TS22, RNA in situ) PMID:14681479
- Polr2d: (TS22, RNA in situ) PMID:14681479
- Polr2l: (TS22, RNA in situ) PMID:14681479
- Polr3h: (TS22, RNA in situ) PMID:14681479
- Por: (TS22, RNA in situ) PMID:14681479
- Pou3f1: (TS22, RNA in situ) PMID:14681479
- Ppa1: (TS22, RNA in situ) PMID:14681479
- Ppm1f: (TS23, RNA in situ) PMID:21267068
- Ppox: (TS22, RNA in situ) PMID:14681479
- Ppp1r13b (protein phosphatase 1, regulatory subunit 13B): (TS15, knock-in reporter) PMID:18304521
- Ppt1: (TS22, RNA in situ) PMID:14681479
- Prc1: (TS22, RNA in situ) PMID:14681479
- Prdx1: (TS22, RNA in situ) PMID:14681479
- Prdx2: (TS22, RNA in situ) PMID:14681479
- Prdx3 (peroxiredoxin 3): (TS22, RNA in situ) PMID:14681479
- Prim1: (TS22, RNA in situ) PMID:14681479
- Prkaca: (TS22, RNA in situ) PMID:14681479
- Prkag2 (protein kinase, AMP-activated, gamma 2 non-catalytic subunit): (TS22, RNA in situ) PMID:14681479
- Prkar1b: (TS22, RNA in situ) PMID:14681479
- Prkca: (TS22, RNA in situ) PMID:14681479
- Prkcz: (TS22, RNA in situ) PMID:14681479
- Prmt2: (TS22, RNA in situ) PMID:14681479
- Prodh: (TS17, RT-PCR) PMID:14614146
- Prodh2: (TS22, RNA in situ) PMID:14681479
- Prox1: (TS23, RNA in situ) PMID:21267068; (TS17, immunohistochemistry) PMID:18570254; 1 more
- Prpf40a: (TS22, RNA in situ) PMID:14681479
- Prrx1: (TS22, RNA in situ) PMID:14681479
- Prrx2: (TS22, RNA in situ) PMID:14681479
- Psap: (TS22, RNA in situ) PMID:14681479
- Psat1: (TS22, RNA in situ) PMID:14681479
- Psmc3: (TS22, RNA in situ) PMID:14681479
- Ptbp2: (TS22, RNA in situ) PMID:14681479
- Pten: (TS22, RNA in situ) PMID:14681479
- Ptgds: (TS22, RNA in situ) PMID:14681479
- Ptgis: (TS22, RNA in situ) PMID:14681479
- Ptgs1: (TS22, RNA in situ) PMID:14681479
- Ptprc: (TS18, immunohistochemistry) PMID:10631184
- Ptprd: (TS22, RNA in situ) PMID:14681479
- Ptprm: (TS20, knock-in reporter) PMID:12895029; (TS22, RNA in situ) PMID:14681479; 1 more
- Ptpru: (TS22, RNA in situ) PMID:14681479
- Pttg1ip: (TS22, RNA in situ) PMID:14681479
- Pura (purine rich element binding protein A): (TS22, RNA in situ) PMID:14681479
- Pvalb: (TS22, RNA in situ) PMID:14681479
- Pycr2: (TS22, RNA in situ) PMID:14681479
- Qars1: (TS22, RNA in situ) PMID:14681479
- Qrfprl: (TS22, RNA in situ) PMID:14681479
- Ranbp1: (TS17, RT-PCR) PMID:14614146
- Rapgef1 (Rap guanine nucleotide exchange factor (GEF) 1): (TS19, RNA in situ) PMID:12466202
- Rara: (TS22, RNA in situ) PMID:14681479
- Rasip1: (TS23, RNA in situ) PMID:21267068
- Rbm4: (TS22, RNA in situ) PMID:14681479
- Rcan1: (TS22, RNA in situ) PMID:14681479
- Rcn1: (TS23, RNA in situ) PMID:21267068
- Reln: (TS22, RNA in situ) PMID:14681479
- Rfk: (TS22, RNA in situ) PMID:14681479
- Rfx7: (TS22, RNA in situ) PMID:14681479
- Rhobtb3 (Rho-related BTB domain containing 3): (TS23, RNA in situ) PMID:21267068
- Rhox5: (TS22, RNA in situ) PMID:14681479
- Rnf11: (TS22, RNA in situ) PMID:14681479
- Rnf149: (TS22, RNA in situ) PMID:14681479
- Ror1: (TS22, RNA in situ) PMID:14681479
- Rpn1: (TS22, RNA in situ) PMID:14681479
- Rpn2: (TS22, RNA in situ) PMID:14681479
- Rpp25 (ribonuclease P/MRP 25 subunit): (TS22, RNA in situ) PMID:14681479
- Rps28: (TS13, knock-in reporter) PMID:9784405
- Rps6ka2: (TS22, RNA in situ) PMID:14681479
- Rrm1: (TS22, RNA in situ) PMID:14681479
- Rrm2: (TS22, RNA in situ) PMID:14681479
- Rtn2: (TS22, RNA in situ) PMID:14681479
- Rtn4r: (TS17, RT-PCR) PMID:14614146
- Runx1t1: (TS22, RNA in situ) PMID:14681479
- Runx2: (TS22, RNA in situ) PMID:14681479
- Rxrg: (TS22, RNA in situ) PMID:14681479
- Ryk (receptor-like tyrosine kinase): (TS22, RNA in situ) PMID:14681479
- S100a10: (TS22, RNA in situ) PMID:14681479
- Sar1a: (TS23, RNA in situ) PMID:21267068
- Sars2: (TS22, RNA in situ) PMID:14681479
- Sat1: (TS22, RNA in situ) PMID:14681479
- Satb1 (special AT-rich sequence binding protein 1): (TS22, RNA in situ) PMID:14681479
- Scaf4: (TS22, RNA in situ) PMID:14681479
- Scd2: (TS22, RNA in situ) PMID:14681479
- Scg2: (TS22, RNA in situ) PMID:14681479
- Sdha: (TS22, RNA in situ) PMID:14681479
- Sdhb (succinate dehydrogenase complex, subunit B, iron sulfur (Ip)): (TS22, RNA in situ) PMID:14681479
- Sdhc: (TS22, RNA in situ) PMID:14681479
- Sdhd: (TS22, RNA in situ) PMID:14681479
- Sem1: (TS22, RNA in situ) PMID:14681479
- Sema3a: (TS22, RNA in situ) PMID:14681479
- Sema3c: (TS22, RNA in situ) PMID:14681479
- Sema5a: (TS22, RNA in situ) PMID:14681479
- Sema7a: (TS22, RNA in situ) PMID:14681479
- Septin5: (TS22, RNA in situ) PMID:14681479; (TS17, RT-PCR) PMID:14614146
- Septin7: (TS22, RNA in situ) PMID:14681479
- Serpinf1 (serine (or cysteine) peptidase inhibitor, clade F, member 1): (TS23, RNA in situ) PMID:21267068; (TS22, RNA in situ) PMID:14681479
- Sertad4b (SERTA domain containing 4B): (TS22, RNA in situ) PMID:14681479
- Setd5: (TS22, RNA in situ) PMID:14681479
- Setmar: (TS22, RNA in situ) PMID:14681479
- Sfn: (TS22, RNA in situ) PMID:14681479
- Sfrp2: (TS22, RNA in situ) PMID:14681479
- Sgk1: (TS13, RNA in situ) PMID:14613977; (TS14, RNA in situ) PMID:14613977; 1 more
- Sgk3: (TS22, RNA in situ) PMID:14681479
- Sh3bgr: (TS22, RNA in situ) PMID:14681479
- Shh: (TS17, RNA in situ) PMID:9988878; (TS22, RNA in situ) PMID:14681479
- Shroom1: (TS22, RNA in situ) PMID:14681479
- Siah1b: (TS22, RNA in situ) PMID:14681479
- Sik1: (TS22, RNA in situ) PMID:14681479
- Skida1: (TS23, RNA in situ) PMID:21267068
- Slbp: (TS23, RNA in situ) PMID:21267068
- Slc13a1 (solute carrier family 13 (sodium/sulfate symporters), member 1): (TS22, RNA in situ) PMID:14681479
- Slc22a15: (TS22, RNA in situ) PMID:14681479
- Slc22a17: (TS22, RNA in situ) PMID:14681479
- Slc25a1: (TS17, RT-PCR) PMID:14614146
- Slc25a3: (TS22, RNA in situ) PMID:14681479
- Slc26a10: (TS22, RNA in situ) PMID:14681479
- Slc26a7: (TS22, RNA in situ) PMID:14681479
- Slc27a1: (TS22, RNA in situ) PMID:14681479
- Slc32a1: (TS22, RNA in situ) PMID:14681479
- Slc35h1: (TS22, RNA in situ) PMID:14681479
- Slc36a2: (TS22, RNA in situ) PMID:14681479
- Slc38a10: (TS22, RNA in situ) PMID:14681479
- Slc38a7 (solute carrier family 38, member 7): (TS22, RNA in situ) PMID:14681479
- Slc5a3: (TS22, RNA in situ) PMID:14681479
- Slc6a1: (TS22, RNA in situ) PMID:14681479
- Slc8a1: (TS22, RNA in situ) PMID:14681479
- Slc9a8: (TS22, RNA in situ) PMID:14681479
- Slit2: (TS22, RNA in situ) PMID:14681479
- Smad1 (SMAD family member 1): (TS22, RNA in situ) PMID:14681479
- Smad2: (TS13, immunohistochemistry) PMID:12799085
- Smc1a (structural maintenance of chromosomes 1A): (TS22, RNA in situ) PMID:14681479
- Smc2: (TS22, RNA in situ) PMID:14681479
- Smc4: (TS22, RNA in situ) PMID:14681479
- Smim11: (TS22, RNA in situ) PMID:14681479
- Smpd1: (TS22, RNA in situ) PMID:14681479
- Smpd3: (TS22, RNA in situ) PMID:14681479
- Smpx: (TS22, RNA in situ) PMID:14681479
- Snai1: (TS22, RNA in situ) PMID:14681479
- Snw1: (TS22, RNA in situ) PMID:14681479
- Soat1: (TS22, RNA in situ) PMID:14681479
- Sod1: (TS22, RNA in situ) PMID:14681479
- Sod2: (TS22, RNA in situ) PMID:14681479
- Son: (TS22, RNA in situ) PMID:14681479
- Sost: (TS27, knock-in reporter) PMID:23994639
- Sox4: (TS22, RNA in situ) PMID:14681479
- Sox5 (SRY (sex determining region Y)-box 5): (TS22, RNA in situ) PMID:14681479
- Sox9: (TS22, RNA in situ) PMID:14681479
- Spast: (TS22, RNA in situ) PMID:14681479
- Spcs1: (TS22, RNA in situ) PMID:14681479
- Spdef: (TS22, RNA in situ) PMID:14681479
- Spr: (TS22, RNA in situ) PMID:14681479
- Sptlc2: (TS22, RNA in situ) PMID:14681479
- Srebf1: (TS22, RNA in situ) PMID:14681479
- Srgap3: (TS22, RNA in situ) PMID:14681479
- Srm: (TS22, RNA in situ) PMID:14681479
- Srpk1: (TS22, RNA in situ) PMID:14681479
- St6gal1: (TS22, RNA in situ) PMID:14681479
- St6galnac4: (TS22, RNA in situ) PMID:14681479
- St6galnac5: (TS22, RNA in situ) PMID:14681479
- Stab1: (TS16, RNA in situ) PMID:15907457
- Stk25: (TS22, RNA in situ) PMID:14681479
- Stmn4: (TS22, RNA in situ) PMID:14681479
- Strn4: (TS23, RNA in situ) PMID:21267068
- Sucla2: (TS22, RNA in situ) PMID:14681479
- Suclg1: (TS22, RNA in situ) PMID:14681479
- Suclg2: (TS22, RNA in situ) PMID:14681479
- Sult2b1: (TS22, RNA in situ) PMID:14681479
- Suox: (TS22, RNA in situ) PMID:14681479
- Supt16: (TS22, RNA in situ) PMID:14681479
- Suv39h2: (TS22, RNA in situ) PMID:14681479
- Sv2a: (TS22, RNA in situ) PMID:14681479
- Syncrip (synaptotagmin binding, cytoplasmic RNA interacting protein): (TS22, RNA in situ) PMID:14681479
- Syt1: (TS22, RNA in situ) PMID:14681479
- Syt10: (TS22, RNA in situ) PMID:14681479
- Syt11: (TS22, RNA in situ) PMID:14681479
- Syt13: (TS22, RNA in situ) PMID:14681479
- Syt2: (TS22, RNA in situ) PMID:14681479
- Syt3: (TS22, RNA in situ) PMID:14681479
- Syt7 (synaptotagmin VII): (TS22, RNA in situ) PMID:14681479
- Tab2: (TS22, RNA in situ) PMID:14681479
- Tacr1: (TS22, RNA in situ) PMID:14681479
- Taf3: (TS22, RNA in situ) PMID:14681479
- Tagln: (TS15, RNA in situ) PMID:12093914
- Tango2 (transport and golgi organization 2): (TS17, RT-PCR) PMID:14614146
- Tbk1: (TS22, RNA in situ) PMID:14681479
- Tbr1: (TS22, RNA in situ) PMID:14681479
- Tbx1: (TS15, RNA in situ) PMID:8853987; (TS17, RT-PCR) PMID:14614146; 2 more
- Tbx5: (TS17, RT-PCR) PMID:14614146
- Tcf12 (transcription factor 12): (TS22, RNA in situ) PMID:14681479
- Tcf4: (TS22, RNA in situ) PMID:14681479
- Tcf7: (TS22, RNA in situ) PMID:14681479
- Tcf7l1: (TS22, RNA in situ) PMID:14681479
- Tcf7l2: (TS22, RNA in situ) PMID:14681479
- Tead2: (TS23, RNA in situ) PMID:21267068
- Tek: (TS15, RNA in situ) PMID:9778514
- Tenm1: (TS22, RNA in situ) PMID:14681479
- Tenm3: (TS22, RNA in situ) PMID:14681479
- Tesk2: (TS22, RNA in situ) PMID:14681479
- Tfb2m: (TS23, RNA in situ) PMID:21267068
- Tgds: (TS22, RNA in situ) PMID:14681479
- Tgfb1: (TS12, RNA in situ) PMID:7687212
- Tgfbr1: (TS22, RNA in situ) PMID:14681479
- Tgm2: (TS22, RNA in situ) PMID:14681479
- Thra: (TS22, RNA in situ) PMID:14681479
- Thrsp: (TS22, RNA in situ) PMID:14681479
- Tk1: (TS22, RNA in situ) PMID:14681479
- Tkt: (TS22, RNA in situ) PMID:14681479
- Tle1: (TS22, RNA in situ) PMID:14681479; (TS15, immunohistochemistry) PMID:20108349
- Tle3: (TS22, RNA in situ) PMID:14681479
- Tle5: (TS22, RNA in situ) PMID:14681479
- Tll1: (TS20, RNA in situ) PMID:10331975
- Tln1: (TS23, RNA in situ) PMID:21267068
- Tm4sf1: (TS23, RNA in situ) PMID:21267068
- Tm7sf3: (TS22, RNA in situ) PMID:14681479
- Tmeff1: (TS22, RNA in situ) PMID:14681479
- Tmem176b: (TS22, RNA in situ) PMID:14681479
- Tmem50b: (TS22, RNA in situ) PMID:14681479
- Tmod3: (TS22, RNA in situ) PMID:14681479
- Tmpo (thymopoietin): (TS22, RNA in situ) PMID:14681479
- Tnni3: (TS22, RNA in situ) PMID:14681479
- Tnrc6a: (TS22, RNA in situ) PMID:14681479
- Tomm70a (translocase of outer mitochondrial membrane 70A): (TS22, RNA in situ) PMID:14681479
- Top2a: (TS22, RNA in situ) PMID:14681479
- Tpi1: (TS22, RNA in situ) PMID:14681479
- Traf4: (TS22, RNA in situ) PMID:14681479
- Trappc10: (TS22, RNA in situ) PMID:14681479
- Trhr: (TS22, RNA in situ) PMID:14681479
- Trim25: (TS22, RNA in situ) PMID:14681479
- Trmt2a: (TS17, RT-PCR) PMID:14614146
- Trp53bp2: (TS22, RNA in situ) PMID:14681479
- Trp53inp1: (TS22, RNA in situ) PMID:14681479
- Tsc22d1: (TS22, RNA in situ) PMID:14681479
- Tsnax: (TS23, RNA in situ) PMID:21267068
- Tst: (TS22, RNA in situ) PMID:14681479
- Ttc3: (TS22, RNA in situ) PMID:14681479
- Tubb4a: (TS22, RNA in situ) PMID:14681479
- Twf1: (TS22, RNA in situ) PMID:14681479
- Txnip: (TS22, RNA in situ) PMID:14681479
- Txnrd2: (TS17, RT-PCR) PMID:14614146
- Tyms: (TS23, RNA in situ) PMID:21267068; (TS22, RNA in situ) PMID:14681479
- Ube2g2: (TS22, RNA in situ) PMID:14681479
- Ube2k: (TS22, RNA in situ) PMID:14681479
- Ube3b: (TS22, RNA in situ) PMID:14681479
- Ube3c: (TS22, RNA in situ) PMID:14681479
- Ube4b: (TS22, RNA in situ) PMID:14681479
- Ubr4: (TS22, RNA in situ) PMID:14681479
- Uchl1: (TS22, RNA in situ) PMID:14681479
- Ufd1: (TS17, RT-PCR) PMID:14614146
- Ugdh: (TS22, RNA in situ) PMID:14681479
- Ugt2b34: (TS22, RNA in situ) PMID:14681479
- Unc45a: (TS23, RNA in situ) PMID:21267068
- Uncx: (TS22, RNA in situ) PMID:14681479
- Uox: (TS22, RNA in situ) PMID:14681479
- Uqcr10: (TS22, RNA in situ) PMID:14681479
- Uqcr11: (TS22, RNA in situ) PMID:14681479
- Uqcrb: (TS22, RNA in situ) PMID:14681479
- Uqcrc1: (TS22, RNA in situ) PMID:14681479
- Uqcrc2: (TS22, RNA in situ) PMID:14681479
- Uqcrfs1 (ubiquinol-cytochrome c reductase, Rieske iron-sulfur polypeptide 1): (TS22, RNA in situ) PMID:14681479
- Uqcrq: (TS22, RNA in situ) PMID:14681479
- Usp16: (TS22, RNA in situ) PMID:14681479
- Vars1: (TS22, RNA in situ) PMID:14681479
- Vcan: (TS15, RNA in situ) PMID:10930438
- Vdac2: (TS22, RNA in situ) PMID:14681479
- Vegfc: (TS23, RNA in situ) PMID:21267068
- Vim: (TS22, RNA in situ) PMID:14681479
- Vldlr: (TS22, RNA in situ) PMID:14681479
- Vps26c: (TS22, RNA in situ) PMID:14681479
- Vtn (vitronectin): (TS23, RNA in situ) PMID:7544171; (TS20, RNA in situ) PMID:7544171
- Vwf (Von Willebrand factor): (TS23, RNA in situ) PMID:21267068; (TS15, immunohistochemistry) PMID:12606288; 1 more
- Wif1: (TS22, RNA in situ) PMID:14681479
- Wnk1 (WNK lysine deficient protein kinase 1): (TS22, RNA in situ) PMID:14681479
- Wnt11: (TS22, RNA in situ) PMID:14681479
- Wnt16: (TS22, RNA in situ) PMID:14681479
- Wnt4 (WNT family member 4): (TS22, RNA in situ) PMID:14681479
- Wnt8a: (TS22, RNA in situ) PMID:14681479
- Wnt9a: (TS22, RNA in situ) PMID:14681479
- Wnt9b: (TS22, RNA in situ) PMID:14681479
- Wt1: (TS22, RNA in situ) PMID:14681479
- Xylt2: (TS22, RNA in situ) PMID:14681479
- Ywhae: (TS22, RNA in situ) PMID:14681479
- Ywhag: (TS22, RNA in situ) PMID:14681479
- Ywhah: (TS22, RNA in situ) PMID:14681479
- Zbtb20: (TS22, RNA in situ) PMID:14681479
- Zdhhc8: (TS17, RT-PCR) PMID:14614146
- Zeb2: (TS22, RNA in situ) PMID:14681479
- Zfand5: (TS22, RNA in situ) PMID:14681479
- Zfp36l1: (TS23, RNA in situ) PMID:21267068
- Zfp422 (zinc finger protein 422): (TS23, RNA in situ) PMID:21267068
- Zfp423 (zinc finger protein 423): (TS22, RNA in situ) PMID:14681479
- Zfp788: (TS22, RNA in situ) PMID:14681479
- Zfpm1: (TS22, RNA in situ) PMID:14681479
